Organism: Homo sapiens
Source: DGIdb

Targets (7):
- HSD17B10 (hydroxysteroid 17-beta dehydrogenase 10): DTC
- HPGD (15-hydroxyprostaglandin dehydrogenase): DTC
- MAPT (microtubule associated protein tau): DTC
- ALDH1A1 (aldehyde dehydrogenase 1 family member A1): DTC
- ALOX15 (arachidonate 15-lipoxygenase): DTC
- POLK (DNA polymerase kappa): DTC
- KDM4E (lysine demethylase 4E): DTC

Compound: 3,4-DIDESMETHYL-5-DESHYDROXY-3'-ETHOXYSCLEROIN
